Organism: Homo sapiens
Source: Harmonizome dataset HMDB Metabolites of Enzymes
Set type: metabolite
Association: protein-metabolite associations by manual literature curation
Measurement: association by literature curation

Genes (34):
PNLIPRP1 APOA4 PNLIPRP2 PNPLA3 CPT2 APOB MGLL P4HB APOA5 PLB1 LIPF SLC27A1 LIPG CD36 MTTP MOGAT1 DGAT2 CES1 PNLIP LIPC APOE CETP CPT1A LIPE APOC3
CPT1B MOGAT2 APOA1 PNPLA4 LIPA LPL CEL MOGAT3 DGAT1

Set: TG(18:0/22:1(13Z)/22:5(7Z,10Z,13Z,16Z,19Z))
Link: http://www.hmdb.ca/metabolites/HMDB45043
